Organism: Mus musculus
Source: CellMarker 2.0
Tissue: Skin
Condition: normal

Marker genes (3):
- Tcf4 (transcription factor 4): experiment (PMID 32755548)
- Klf4 (Kruppel-like transcription factor 4 (gut)): experiment (PMID 32755548)
- Fosl2 (fos-like antigen 2): experiment (PMID 32755548)

Cell type: Pan-myofibroblast, Skin
Papers: Distinct Regulatory Programs Control the Latent Regenerative Potential of Dermal Fibroblasts during Wound Healing. Cell stem cell 2020 (PMID 32755548)
